Organism: Homo sapiens
Source: Enrichr library ARCHS4 IDG Coexp
Set type: genes whose expression correlates most with the named gene across public RNA-seq samples
Resource: http://amp.pharm.mssm.edu/archs4

Genes (299):
AAR2, AC013264.1, ACAP1, ACBD4, ADCY7, ADGRE5, AKAP13, AKNA, ANKRD44, AOAH, APBB1IP, APOL6, ARAP2, ARHGAP15, ARHGAP25, ARHGAP30, ARHGAP4, ARHGAP45, ARHGAP9, ARHGEF1, ARHGEF3, ARHGEF6, ATG4A, ATM, ATP11B,
ATP2A3, ATRIP, ATXN7, B2M, BBX, BCL11B, BCL2, BIRC3, BTG1, BTLA, BTN3A1, BTN3A3, C3orf38, CARD11, CARD8, CARMIL2, CASP1, CASP8, CBL, CCDC88C, CD2, CD247, CD28, CD3E, CD3G,
CD48, CD5, CD53, CD6, CD8A, CDC42SE1, CDC42SE2, CELF2, CFLAR, CLEC12A, CLEC2B, CLEC2D, CORO1A, CSK, CTB-133G6.1, CTD-2207O23.3, CTLA4, CTSS, CYTH1, CYTIP, DDX17, DEF6, DENND1C, DENND2D, DIAPH1,
DOCK10, DOCK11, DOCK2, DOCK8, DPYD, E2F3P1, ELF1, EMB, EPB41, ERAP1, ERAP2, ETS1, EVI2A, EVI2B, EVL, EXOC2, FAM107B, FAM53B, FAM78A, FGD3, FGL2, FLI1, FMNL1, FNBP1, FTH1P22,
FYB1, FYN, GBP2, GBP5, GIMAP1, GIMAP4, GIMAP5, GIMAP6, GIMAP8, GOLGA5P1, GPCPD1, GPRIN3, GRAP2, GRAPL, GVINP1, HCLS1, HECA, HIVEP2, HLA-E, ICOS, IFI16, IKBKE, IKZF1, IKZF3, IL10RA,
IL16, IL2RG, IL7R, INPP4A, INPP5D, IRF1, ITGA4, ITGAL, ITK, ITSN2, JADE2, JAK1, JAK3, JAML, KAT6A, KCNA3, KDM2A, KDM7A, KLF13, LAT, LCK, LCP1, LCP2, LEF1, LIMD2,
LNPEP, LRRK2, LY75, LYST, MALT1, MAP3K1, MARF1, MBNL1, MCL1, MLLT6, MNDA, MSN, MYO1G, NCKAP1L, NDUFAF7, NIBAN1, NLRC3, NLRC5, NLRP1, NSUN5P1, OGT, OXNAD1, P2RY10, P2RY8, PARP14,
PARP8, PARVG, PBXIP1, PCNX1, PCSK7, PHF2, PHF2P2, PIK3CD, PIK3IP1, PLCB2, PLEKHA2, PRKCH, PRKCQ, PSD4, PSTPIP1, PTPN22, PTPN6, PTPN7, PTPRC, PTPRJ, PVRIG, RAPGEF6, RASA3, RASAL3, RASGRP1,
RASGRP2, RASSF2, RASSF5, RBL2, RBM23, RCSD1, RESF1, RIPOR2, RNF125, RNF149, RNF169, RNF213, RORA, RP11-1094M14.8, RP11-488L18.4, RP11-564A8.8, RP11-571F15.3, RP11-686D22.10, RUNX3, SAMD9L, SAMHD1, SAMSN1, SASH3, SEMA4D, SEPTIN1,
SEPTIN6, SETX, SH2D1A, SH2D2A, SIDT1, SKAP1, SLAMF1, SLC12A6, SLC25A43, SLFN5, SMCHD1, SNRK, SNX20, SORL1, SP100, SP110, SP140, SP140L, SPOCK2, SSH2, STARD5, STAT6, STK10, STK17B, STK4,
SUN2, SYNE3, TAGAP, TAP2, TBC1D10C, TC2N, TCF7, TCP11L2, TEP1, TESPA1, TLR1, TMC6, TMC8, TMEM154, TNFAIP3, TNFSF10, TRAC, TRADD, TRAF3IP3, TRANK1, TRAPPC10, TRAV13-2, TRAV20, TRAV23DV6, TRAV38-2DV8,
TRBC1, TRBC2, TRBV14, TRBV18, TRBV24-1, TRBV3-1, TRIM22, TRIM38, TSPYL2, TXNIP, USP15, UTRN, VAV1, VPS13C, WIPF1, XRN1, ZAP70, ZBTB17, ZC3H12D, ZFP30, ZNF276, ZNF671, ZNF831, ZZEF1

Gene list: GPR174 IDG GPCR ARCHS4 coexpression
